# KEGG_LIMONENE_AND_PINENE_DEGRADATION

Organism: Homo sapiens
Source: MSigDB 2026.2.Hs, KEGG legacy pathways

Limonene and pinene degradation

Members (10):
ALDH1B1, ALDH2, ALDH3A2, ALDH7A1, ALDH9A1, ECHS1, EHHADH, HADHA, NAA80, YOD1

Exact source: hsa00903
